Set: TTP (HMDB01342)
Species: Homo sapiens
Database: Enrichr library HMDB Metabolites
Set type: enzymes and proteins linked to a metabolite
Resource: http://www.hmdb.ca/downloads

Genes (30):
POLK ENTPD3 NME2 POLE POLB TENT4A POLE3 MYBBP1A NME1 POLE2 POLA1 POLL POLM NME7 POLQ NME6 UCK2 POLI POLD3 UCKL1 POLH POLG CANT1 REV3L POLE4
POLD1 NME4 ENTPD8 ENTPD1 UCK1
